Organism: Homo sapiens
Source: Enrichr library Orphanet Augmented 2021
Set type: genes associated with a disease
Resource: http://www.orphadata.org/

Genes (101):
- NR2F2 (nuclear receptor subfamily 2 group F member 2)
- PTGFRN (prostaglandin F2 receptor inhibitor)
- HOXD8 (homeobox D8)
- ENAH (ENAH actin regulator)
- SFRP1 (secreted frizzled related protein 1)
- EMILIN3 (elastin microfibril interfacer 3)
- FOXC1 (forkhead box C1)
- ADGRL2 (adhesion G protein-coupled receptor L2)
- DLX5 (distal-less homeobox 5)
- CHST3 (carbohydrate sulfotransferase 3)
- IGSF3 (immunoglobulin superfamily member 3)
- FOXG1 (forkhead box G1)
- VAX1 (ventral anterior homeobox 1)
- SERTAD4 (SERTA domain containing 4)
- GJA1 (gap junction protein alpha 1)
- TUSC3 (tumor suppressor candidate 3)
- FAM13C (family with sequence similarity 13 member C)
- TRAM1L1 (translocation associated membrane protein 1 like 1)
- TFAP2A (transcription factor AP-2 alpha)
- GLI3 (GLI family zinc finger 3)
- RBFOX2 (RNA binding fox-1 homolog 2)
- GSTA4 (glutathione S-transferase alpha 4)
- DLX3 (distal-less homeobox 3)
- SNAI2 (snail family transcriptional repressor 2)
- PCDH7 (protocadherin 7)
- IGFBP5 (insulin like growth factor binding protein 5)
- TWIST1 (twist family bHLH transcription factor 1)
- HOXD13 (homeobox D13)
- ANTXR1 (ANTXR cell adhesion molecule 1)
- TENM3 (teneurin transmembrane protein 3)
- PCDH19 (protocadherin 19)
- SMO (smoothened, frizzled class receptor)
- CPE (carboxypeptidase E)
- ADRA2C (adrenoceptor alpha 2C)
- CNN3 (calponin 3)
- ATP6V1B1 (ATPase H+ transporting V1 subunit B1)
- BMP7 (bone morphogenetic protein 7)
- LINGO1 (leucine rich repeat and Ig domain containing 1)
- HOXD10 (homeobox D10)
- PI15 (peptidase inhibitor 15)
- PTPRU (protein tyrosine phosphatase receptor type U)
- BOC (BOC cell adhesion associated, oncogene regulated)
- PTPN21 (protein tyrosine phosphatase non-receptor type 21)
- PCDHB10 (protocadherin beta 10)
- HSPA12A (heat shock protein family A (Hsp70) member 12A)
- HOXD9 (homeobox D9)
- EFS (embryonal Fyn-associated substrate)
- DLX1 (distal-less homeobox 1)
- EYA2 (EYA transcriptional coactivator and phosphatase 2)
- DAB2IP (DAB2 interacting protein)
- MFAP2 (microfibril associated protein 2)
- DLX6 (distal-less homeobox 6)
- MARK1 (microtubule affinity regulating kinase 1)
- PDZRN3 (PDZ domain containing ring finger 3)
- AMOTL2 (angiomotin like 2)
- GAS1 (growth arrest specific 1)
- FBLN1 (fibulin 1)
- KRTDAP (keratinocyte differentiation associated protein)
- MPDZ (multiple PDZ domain crumbs cell polarity complex component)
- PLS3 (plastin 3)
- VANGL2 (VANGL planar cell polarity protein 2)
- RTL8B (retrotransposon Gag like 8B)
- ISL1 (ISL LIM homeobox 1)
- SCARA3 (scavenger receptor class A member 3)
- TUB (TUB bipartite transcription factor)
- PRIMA1 (proline rich membrane anchor 1)
- VAX2 (ventral anterior homeobox 2)
- SH3PXD2B (SH3 and PX domains 2B)
- ELOVL4 (ELOVL fatty acid elongase 4)
- YAP1 (Yes1 associated transcriptional regulator)
- SHROOM2 (shroom family member 2)
- SLC6A15 (solute carrier family 6 member 15)
- GPC1 (glypican 1)
- PCDHGC3 (protocadherin gamma subfamily C, 3)
- ID4 (inhibitor of DNA binding 4)
- CRISPLD1 (cysteine rich secretory protein LCCL domain containing 1)
- PFN2 (profilin 2)
- DZIP1 (DAZ interacting zinc finger protein 1)
- EFNB3 (ephrin B3)
- HS6ST2 (heparan sulfate 6-O-sulfotransferase 2)
- EN1 (engrailed homeobox 1)
- SRRM3 (serine/arginine repetitive matrix 3)
- OBSL1 (obscurin like cytoskeletal adaptor 1)
- CCDC3 (coiled-coil domain containing 3)
- LRATD1 (LRAT domain containing 1)
- OCA2 (OCA2 melanosomal transmembrane protein)
- NOTCH3 (notch receptor 3)
- ROBO1 (roundabout guidance receptor 1)
- TBX2 (T-box transcription factor 2)
- KCTD1 (potassium channel tetramerization domain containing 1)
- FGFR3 (fibroblast growth factor receptor 3)
- TEAD1 (TEA domain transcription factor 1)
- CD276 (CD276 molecule)
- CAP2 (cyclase associated actin cytoskeleton regulatory protein 2)
- UNC5B (unc-5 netrin receptor B)
- EPHB3 (EPH receptor B3)
- DLG5 (discs large MAGUK scaffold protein 5)
- DLX2 (distal-less homeobox 2)
- SOX21 (SRY-box transcription factor 21)
- LRP4 (LDL receptor related protein 4)
- SLIT2 (slit guidance ligand 2)

Set: Split hand-split foot-deafness syndrome ORPHA:71271
